Nicolaides-Baraitser syndrome
Homo sapiens, Rat Genome Database disease ontology annotations

A syndrome that is characterized by severely impaired intellectual development, early-onset seizures, short stature, dysmorphic facial features, and sparse hair and that has material basis in heterozygous mutation in the SMARCA2 gene on chromosome 9p24.

Identifier: DOID:0081441
Synonyms: intellectual disability-sparse hair-brachydactyly syndrome; NBS; NCBRS; sparse hair and mental retardation; sparse hair-impaired intellectual development syndrome
Parent terms: is a autosomal dominant disease; is a intellectual disability; is a syndrome; is a hypotrichosis; is a Congenital Foot Deformities; is a Facies
Evidence codes: EXP inferred from experiment; IAGP association of genotype and phenotype

Genes annotated directly (2):
- ARID1B (AT-rich interaction domain 1B): IAGP from ClinVar PMID:25741868
- SMARCA2 (SWI/SNF related BAF chromatin remodeling complex subunit ATPase 2): EXP from CTD PMID:22366787; IAGP from ClinVar; IAGP from OMIM; 9 more
